Phenotype: absent brain
Species: Xenopus laevis
Database: Xenbase phenotype annotations
Description: Absence of brain.
Identifier: XPO:0103270
Synonyms: missing brain

Genes whose perturbation gives this phenotype (2):
- crim1.L (cysteine rich transmembrane BMP regulator 1 (chordin-like) L homeolog): morpholino injection PMID:22427856
- crim1.S (cysteine rich transmembrane BMP regulator 1 (chordin-like) S homeolog): morpholino injection PMID:22427856
